Organism: Mus musculus
Source: Alliance of Genome Resources disease annotations
Evidence codes: IEA electronic annotation

Associated genes (1):
- Nudt15 (nudix hydrolase 15): implicated via orthology, IEA based on NUDT15 (Hsa)

Disease: poor metabolism of thiopurines 2
A poor metabolism of thiopurines that has material basis in variation in the NUDT15 gene on chromosome 13q14.
Identifier: DOID:0060996
Synonyms: NUDT15-RELATED CONDITION; THPM2
Parent terms: is a autosomal dominant disease; is a poor metabolism of thiopurines
